Phenotype: increased bone trabecular spacing
Species: Mus musculus
Database: Mouse Genome Informatics, Mammalian Phenotype annotations of single-gene genotypes
Description: increase in the amount of space between trabeculae in cancellous bone
Identifier: MP:0013630
Parent terms: is a abnormal bone trabecular spacing

Genes whose perturbation gives this phenotype (25):
- Acbd5 (acyl-Coenzyme A binding domain containing 5): Acbd5<tm1b(EUCOMM)Wtsi>/Acbd5<tm1b(EUCOMM)Wtsi>
- Ano5 (anoctamin 5): Ano5<em1Huyi>/Ano5<em1Huyi> PMID:30712070; Ano5<em2Huyi>/Ano5<em2Huyi> PMID:34841576
- Bbln (bublin coiled coil protein): Bbln<tm1(KOMP)Wtsi>/Bbln<tm1(KOMP)Wtsi> PMID:32569872
- Ciita (class II transactivator): Ciita<tm1Wrth>/Ciita<tm1Wrth> PMID:24038328
- Clec11a (C-type lectin domain family 11, member a): Clec11a<em1Sjm>/Clec11a<em1Sjm> PMID:27976999
- Col1a1 (collagen, type I, alpha 1): Col1a1<M1Jrt>/Col1a1<+> PMID:24443344; Col1a1<em1Nju>/Col1a1<+> PMID:31369917
- Dpp3 (dipeptidylpeptidase 3): Dpp3<tm1d(EUCOMM)Hmgu>/Dpp3<tm1d(EUCOMM)Hmgu> PMID:31295380
- Fgfr3 (fibroblast growth factor receptor 3): Fgfr3<tm1.1(FGFR3*)Ytc>/Fgfr3<tm1.1(FGFR3*)Ytc> PMID:28230213; Fgfr3<tm1.1(FGFR3*)Ytc>/Fgfr3<+> PMID:28230213; Fgfr3<tm3.1Llm>/Fgfr3<+> PMID:37345656
- Gas5 (growth arrest specific 5): Gas5<em1Gpt>/Gas5<+> PMID:33006314
- Gna11 (guanine nucleotide binding protein, alpha 11): Gna11<em1Mman>/Gna11<em1Mman> PMID:28194446
- Gt(ROSA)26Sor (gene trap ROSA 26, Philippe Soriano): Gt(ROSA)26Sor<tm1.2(CAG-PLS3,-GFP)Bwir>/Gt(ROSA)26Sor<+> PMID:30204862
- Idh2 (isocitrate dehydrogenase 2 (NADP+), mitochondrial): Idh2<tm1Jwpk>/Idh2<tm1Jwpk> PMID:29527922
- Ifitm5 (interferon induced transmembrane protein 5): Ifitm5<tm1Pmof>/Ifitm5<tm1Pmof> PMID:28880886
- Itln1 (intelectin 1 (galactofuranose binding)): Itln1<em1Cya>/Itln1<em1Cya> PMID:29619269
- Mecom (MDS1 and EVI1 complex locus): Mecom<tm1Aspe>/Mecom<tm1Aspe> PMID:24316420
- Notch2 (notch 2): Notch2<tm2.2Ecan>/Notch2<+> PMID:28592489
- Pls3 (plastin 3 (T-isoform)): Pls3<tm1d(EUCOMM)Wtsi>/Pls3<tm1d(EUCOMM)Wtsi> PMID:30204862; Pls3<tm1d(EUCOMM)Wtsi>/Y PMID:30204862
- Ppib (peptidylprolyl isomerase B): Ppib<tm1.1Rjb>/Ppib<tm1.1Rjb> PMID:19997487
- Runx2 (runt related transcription factor 2): Runx2<tm1Hkiy>/Runx2<tm1Hkiy> PMID:25244033
- Slc39a14 (solute carrier family 39 (zinc transporter), member 14): Slc39a14<tm1Thir>/Slc39a14<tm1Thir> PMID:21445361
- Son (Son DNA binding protein): Son<em1.1Bcgen>/Son<+> PMID:38290089
- Tead3 (TEA domain family member 3): Tead3<tm1a(EUCOMM)Wtsi>/Tead3<tm1a(EUCOMM)Wtsi>
- Terc (telomerase RNA component): Terc<tm1Rdp>/Terc<tm1Rdp> PMID:24626990
- Tmem18 (transmembrane protein 18): Tmem18<tm1b(EUCOMM)Wtsi>/Tmem18<tm1b(EUCOMM)Wtsi>
- Tnfsf14 (tumor necrosis factor (ligand) superfamily, member 14): Tnfsf14<tm1Kpf>/Tnfsf14<tm1Kpf> PMID:29178458
